Disease: cataract 23
Species: Rattus norvegicus
Database: Alliance of Genome Resources disease annotations
Description: A cataract that has material basis in heterozygous mutation in the crystallin beta-A4 gene (CRYBA4) on chromosome 22q12.
Identifier: DOID:0110271
Synonyms: cataract 23, multiple types; cataract 23, multiple types, with or without microcornea; CTRCT23; lamellar cataract 23
Parent terms: is a cataract
Evidence codes: IEA electronic annotation

Associated genes (1):
- Cryba4 (crystallin, beta A4): implicated via orthology, IEA based on CRYBA4 (Hsa)
